Cardiomegaly
Homo sapiens, miEAA, MNDR precursor

microRNAs (523):
hsa-mir-122, hsa-mir-600, hsa-mir-125a, hsa-mir-151a, hsa-mir-105-1, hsa-mir-552, hsa-mir-570, hsa-mir-20a, hsa-mir-557, hsa-mir-200c, hsa-mir-320c-2, hsa-mir-1301, hsa-mir-449b, hsa-mir-521-2, hsa-mir-661, hsa-mir-19b-2, hsa-mir-298, hsa-mir-383, hsa-mir-675, hsa-mir-301a, hsa-mir-718, hsa-mir-933, hsa-mir-513a-2, hsa-mir-331, hsa-mir-196b,
hsa-mir-765, hsa-mir-181a-1, hsa-mir-2861, hsa-mir-212, hsa-mir-484, hsa-mir-379, hsa-mir-1302-1, hsa-mir-135a-1, hsa-mir-503, hsa-let-7a-2, hsa-let-7f-2, hsa-mir-7-2, hsa-mir-486-1, hsa-mir-376c, hsa-mir-337, hsa-mir-302b, hsa-mir-501, hsa-mir-216a, hsa-mir-376a-2, hsa-mir-507, hsa-mir-95, hsa-mir-526a-2, hsa-mir-766, hsa-mir-208b, hsa-mir-1258,
hsa-mir-215, hsa-mir-148b, hsa-mir-411, hsa-mir-196a-1, hsa-mir-433, hsa-mir-448, hsa-mir-590, hsa-mir-758, hsa-mir-28, hsa-mir-769, hsa-mir-7-1, hsa-mir-181c, hsa-mir-1202, hsa-mir-378d-1, hsa-mir-630, hsa-mir-885, hsa-mir-3179-2, hsa-mir-2110, hsa-mir-126, hsa-mir-1233-2, hsa-mir-101-1, hsa-mir-1271, hsa-mir-513c, hsa-mir-601, hsa-mir-510,
hsa-mir-99b, hsa-mir-591, hsa-mir-941-3, hsa-mir-92b, hsa-mir-595, hsa-mir-1245a, hsa-mir-519c, hsa-mir-922, hsa-mir-1296, hsa-mir-548d-1, hsa-mir-125b-2, hsa-mir-320e, hsa-mir-376b, hsa-mir-487a, hsa-mir-582, hsa-mir-663a, hsa-mir-516a-2, hsa-mir-523, hsa-mir-129-1, hsa-mir-375, hsa-mir-1909, hsa-mir-16-2, hsa-mir-518b, hsa-mir-569, hsa-mir-614,
hsa-mir-1245b, hsa-mir-592, hsa-mir-598, hsa-mir-365b, hsa-mir-297, hsa-mir-488, hsa-mir-199a-2, hsa-mir-520c, hsa-mir-671, hsa-mir-99a, hsa-mir-378c, hsa-mir-204, hsa-mir-320d-2, hsa-mir-527, hsa-mir-516b-2, hsa-mir-624, hsa-mir-711, hsa-mir-490, hsa-mir-124-3, hsa-mir-130a, hsa-mir-1275, hsa-mir-9-1, hsa-mir-1224, hsa-mir-519e, hsa-mir-500b,
hsa-mir-431, hsa-mir-183, hsa-mir-29b-1, hsa-mir-198, hsa-mir-616, hsa-mir-326, hsa-mir-3148, hsa-mir-154, hsa-mir-514a-1, hsa-mir-24-2, hsa-mir-30a, hsa-mir-147b, hsa-mir-642b, hsa-mir-210, hsa-mir-550b-1, hsa-mir-4306, hsa-mir-208a, hsa-mir-1184-1, hsa-mir-519b, hsa-mir-329-2, hsa-mir-941-4, hsa-let-7a-3, hsa-mir-495, hsa-mir-3130-1, hsa-mir-151b,
hsa-mir-622, hsa-mir-323b, hsa-mir-181b-1, hsa-mir-362, hsa-mir-19a, hsa-let-7a-1, hsa-mir-499a, hsa-mir-148a, hsa-mir-302e, hsa-mir-648, hsa-mir-377, hsa-mir-125b-1, hsa-mir-518e, hsa-mir-374a, hsa-mir-525, hsa-mir-335, hsa-mir-19b-1, hsa-mir-223, hsa-mir-187, hsa-mir-513a-1, hsa-mir-1246, hsa-mir-1915, hsa-mir-498, hsa-mir-603, hsa-mir-489,
hsa-mir-509-2, hsa-mir-941-1, hsa-mir-518a-1, hsa-mir-224, hsa-mir-218-1, hsa-mir-629, hsa-mir-22, hsa-mir-519a-1, hsa-mir-577, hsa-mir-636, hsa-mir-515-2, hsa-mir-544a, hsa-mir-369, hsa-mir-3151, hsa-mir-575, hsa-mir-325, hsa-mir-133a-1, hsa-mir-1179, hsa-mir-1234, hsa-mir-184, hsa-mir-378d-2, hsa-mir-520b, hsa-mir-511, hsa-mir-197, hsa-let-7b,
hsa-mir-145, hsa-mir-942, hsa-mir-1231, hsa-mir-302d, hsa-mir-105-2, hsa-mir-98, hsa-mir-300, hsa-mir-518c, hsa-mir-302c, hsa-mir-3163, hsa-mir-181d, hsa-mir-320a, hsa-mir-873, hsa-mir-708, hsa-mir-345, hsa-mir-652, hsa-mir-409, hsa-mir-516a-1, hsa-mir-520g, hsa-mir-200a, hsa-mir-124-2, hsa-mir-3940, hsa-mir-1-2, hsa-mir-526b, hsa-mir-499b,
hsa-mir-3179-3, hsa-mir-1297, hsa-mir-493, hsa-mir-637, hsa-mir-517c, hsa-mir-301b, hsa-mir-132, hsa-mir-378i, hsa-mir-193b, hsa-mir-612, hsa-mir-342, hsa-let-7f-1, hsa-mir-1305, hsa-mir-550a-2, hsa-mir-632, hsa-mir-18a, hsa-mir-340, hsa-mir-146a, hsa-mir-296, hsa-mir-454, hsa-mir-944, hsa-mir-194-1, hsa-mir-506, hsa-mir-1180, hsa-mir-103b-1,
hsa-mir-346, hsa-mir-593, hsa-mir-608, hsa-mir-143, hsa-mir-451b, hsa-mir-124-1, hsa-mir-550b-2, hsa-mir-589, hsa-mir-638, hsa-mir-621, hsa-let-7g, hsa-mir-1290, hsa-mir-545, hsa-mir-142, hsa-let-7e, hsa-mir-100, hsa-mir-26a-1, hsa-mir-26a-2, hsa-mir-299, hsa-mir-640, hsa-mir-432, hsa-mir-641, hsa-mir-320b-1, hsa-mir-452, hsa-mir-138-1,
hsa-mir-548d-2, hsa-mir-378h, hsa-mir-513b, hsa-mir-376a-1, hsa-mir-374b, hsa-mir-429, hsa-mir-4257, hsa-mir-548a-2, hsa-mir-760, hsa-mir-515-1, hsa-mir-423, hsa-mir-182, hsa-mir-514a-3, hsa-mir-25, hsa-mir-1287, hsa-mir-610, hsa-mir-744, hsa-mir-150, hsa-mir-517a, hsa-mir-584, hsa-mir-1293, hsa-mir-526a-1, hsa-mir-338, hsa-mir-521-1, hsa-mir-372,
hsa-mir-658, hsa-mir-302a, hsa-mir-500a, hsa-mir-654, hsa-mir-509-1, hsa-mir-550a-1, hsa-mir-662, hsa-mir-1236, hsa-mir-217, hsa-mir-522, hsa-mir-103a-2, hsa-mir-509-3, hsa-mir-320d-1, hsa-mir-451a, hsa-mir-450a-2, hsa-mir-874, hsa-mir-381, hsa-mir-128-2, hsa-mir-544b, hsa-mir-410, hsa-mir-1302-5, hsa-mir-646, hsa-mir-605, hsa-mir-384, hsa-mir-1-1,
hsa-mir-1302-8, hsa-mir-144, hsa-mir-583, hsa-mir-519d, hsa-mir-450b, hsa-mir-487b, hsa-mir-492, hsa-mir-512-2, hsa-mir-524, hsa-mir-421, hsa-mir-494, hsa-mir-655, hsa-mir-1302-6, hsa-mir-508, hsa-mir-520e, hsa-mir-382, hsa-mir-497, hsa-mir-147a, hsa-mir-7-3, hsa-mir-29b-2, hsa-mir-602, hsa-mir-1247, hsa-mir-1285-2, hsa-mir-564, hsa-mir-619,
hsa-mir-935, hsa-mir-216b, hsa-mir-133b, hsa-mir-320b-2, hsa-mir-17, hsa-mir-135b, hsa-mir-1273c, hsa-mir-153-2, hsa-mir-378b, hsa-mir-128-1, hsa-mir-599, hsa-mir-1266, hsa-mir-548c, hsa-mir-103b-2, hsa-mir-550a-3, hsa-mir-146b, hsa-mir-135a-2, hsa-mir-596, hsa-mir-767, hsa-mir-505, hsa-mir-938, hsa-mir-516b-1, hsa-mir-519a-2, hsa-mir-3179-1, hsa-mir-1227,
hsa-mir-378f, hsa-mir-542, hsa-mir-657, hsa-mir-32, hsa-mir-539, hsa-mir-206, hsa-mir-491, hsa-mir-647, hsa-mir-188, hsa-mir-202, hsa-mir-323a, hsa-mir-520d, hsa-mir-192, hsa-mir-455, hsa-mir-567, hsa-mir-664a, hsa-mir-30b, hsa-mir-520f, hsa-mir-24-1, hsa-mir-633, hsa-mir-668, hsa-mir-136, hsa-mir-571, hsa-mir-9-3, hsa-mir-373,
hsa-mir-1302-2, hsa-let-7i, hsa-mir-196a-2, hsa-mir-1302-4, hsa-mir-485, hsa-mir-502, hsa-mir-518f, hsa-mir-103a-1, hsa-mir-1285-1, hsa-mir-199a-1, hsa-let-7c, hsa-mir-1302-3, hsa-mir-1207, hsa-mir-450a-1, hsa-mir-1228, hsa-mir-101-2, hsa-mir-1299, hsa-mir-3196, hsa-mir-449c, hsa-mir-339, hsa-mir-422a, hsa-mir-425, hsa-mir-518a-2, hsa-mir-1233-1, hsa-mir-181a-2,
hsa-mir-302f, hsa-mir-93, hsa-mir-133a-2, hsa-mir-92a-1, hsa-mir-324, hsa-mir-16-1, hsa-mir-548a-1, hsa-mir-211, hsa-mir-642a, hsa-mir-520h, hsa-mir-152, hsa-mir-92a-2, hsa-mir-138-2, hsa-mir-34b, hsa-mir-532, hsa-mir-134, hsa-mir-483, hsa-mir-378e, hsa-mir-191, hsa-mir-329-1, hsa-mir-205, hsa-mir-141, hsa-mir-33b, hsa-mir-137, hsa-mir-194-2,
hsa-mir-650, hsa-mir-361, hsa-mir-193a, hsa-mir-34a, hsa-mir-30c-2, hsa-mir-96, hsa-mir-1256, hsa-mir-367, hsa-mir-3186, hsa-mir-572, hsa-mir-625, hsa-mir-9-2, hsa-mir-363, hsa-mir-1249, hsa-mir-660, hsa-mir-551a, hsa-mir-15a, hsa-mir-1827, hsa-mir-365a, hsa-mir-129-2, hsa-mir-1260a, hsa-mir-34c, hsa-mir-106b, hsa-mir-200b, hsa-mir-2355,
hsa-mir-659, hsa-mir-1302-7, hsa-mir-663b, hsa-mir-1183, hsa-mir-449a, hsa-mir-635, hsa-mir-330, hsa-mir-320c-1, hsa-mir-504, hsa-mir-106a, hsa-mir-378a, hsa-mir-186, hsa-mir-30c-1, hsa-mir-190b, hsa-mir-20b, hsa-mir-153-1, hsa-mir-520a, hsa-mir-615, hsa-mir-548b, hsa-mir-371a, hsa-mir-181b-2, hsa-mir-627, hsa-mir-628, hsa-mir-1181, hsa-mir-1303,
hsa-mir-1229, hsa-mir-617, hsa-mir-1471, hsa-mir-370, hsa-mir-190a, hsa-mir-1469, hsa-mir-1286, hsa-mir-3130-2, hsa-mir-611, hsa-mir-1972-1, hsa-mir-561, hsa-mir-378g, hsa-mir-548a-3, hsa-mir-218-2, hsa-mir-1323, hsa-mir-1322, hsa-mir-328, hsa-mir-33a, hsa-mir-512-1, hsa-mir-203a, hsa-mir-130b, hsa-mir-514a-2, hsa-mir-574
